Organism: Homo sapiens
Source: EHMN, ConsensusPathDB

Genes (3):
SLC2A3 SLC2A1 SLC2A4

Pathway: Vitamin C metabolism
